# Z1.ppa

Organism: Caenorhabditis elegans
Source: WormBase anatomy annotations

post-embryonic cell of pedigree Z1.ppa

Genes expressed here (3):
- hlh-2 (Helix-loop-helix protein hlh-2): WBPaper00006303; WBPaper00047036
- lin-12 (lin-12/Notch intracellular domain): WBPaper00002277
- nhr-67 (Nuclear hormone receptor family member nhr-67): WBPaper00039839

Identifier: WBbt:0007628
Parent terms: is a Z1.ppx/Z4.aax
